Organism: Homo sapiens
Source: ChEA3 tissue library, endocrine glands
Content: genes co-expressed with the factor in samples of this tissue

Co-expressed genes (300):
RP11-95M15.2, ST13P12, RPS19P6, TARDBPP1, OR11J2P, PRPF19P1, C11orf87, RP11-294C11.7, OR4H6P, ARL14EPL, CTD-2287O16.3, OR11J5P, AC171558.3, RP11-341G5.2, HAUS6P2, RP11-294C11.8, RP11-618P13.1, GOLGA2P11, RP11-294C11.3, OR4Q1P, LONRF2P1, NLRP10, RP11-299H22.4, AC091813.2, AC139712.2,
RP11-697E23.1, CEBPB, AC073109.2, AC171558.2, RNASEH1P1, RP11-294C11.11, ALX1, RP11-294C11.1, RP11-472E5.3, DDX43P1, RP11-299H22.3, ACTR3BP4, CEACAMP6, RP11-193H5.2, SGCZ, AC171558.1, MMP3, RND3, MMP1, ZNF299P, MAGEB1, COLEC10, RP11-781M16.1, RPL7P18, MAGEC3,
FOXC2, RP11-78F17.3, CBLIF, PDE7B, H1-6, NIPAL4, SPANXB1, DKK1, IL20, SPRY4, KLF7P1, RMND5A, TNRC18P1, RPP40P1, MYEOV, SETP6, RP5-1049G16.4, OR11H3P, CYP4A22, KLHL21, SPANXC, IL13RA2, IRS2, OR4F15, CTD-2083E4.5,
CLDN14, AMTN, CEP295NL, RFPL4A, CSN1S1, LVRN, AC133644.3, RP11-651J20.1, EPG5, TP53TG5, SPANXD, KRT34, CENPIP1, FOXL1, CPA4, LHX1, UBE2V1P12, AC009303.3, TFF2, TEX13B, TSC22D2, RNF103, PYDC2, PLPP4, RAB3B,
AC093616.4, RP11-170N16.2, CCDC144NL, RP11-983G14.2, DKK3, CEACAMP8, ZBTB43, MAFG, TPD52L3, ZNF335, SPATA16, CSF2, RP11-294C11.9, CTD-2010I16.1, CEACAMP10, LINC00431, RPS3P2, PALM2AKAP2, OR4N4, CCT5P1, RP11-200A13.1, MCTP1, SERTAD2, POTEM, NGF,
GNPDA1, S1PR3, KLF7, CSN2, CSN3, CYCSP38, PLCZ1, ADORA2B, RP11-69H14.9, NCOA3, PTGES3P5, PTPRR, CTD-2533G20.1, HIVEP1, ZNF280A, NAA11, PSG11, RP11-496I2.5, BCLAF1P1, RP11-983G14.5, OR4N3P, GADD45B, BRDTP1, TRIML2, AL356585.1,
AL356585.2, OR51J1, VTA1P2, IL12A, ANKRD33, OR4F14P, MPP3, STATH, RP11-81B23.1, WTAPP1, SERPINB7, OR11H13P, ZNF296, RPL18AP3, TRIML1, DNMT3B, GABRQ, NAP1L4P1, RP11-288C17.1, TMCC1P1, PSG6, CRY1, CTD-2026D23.1, CDK5R1, TIMP2,
TEKT4, NF1P6, HNRNPA3P9, FKBP15, RP11-294C11.10, FOLR3, GTF2IP6, GULP1, CTD-2102P23.1, MAPKAPK5P1, NBPF21P, LITAF, PATL1, PSG3, OR51A10P, STX3, AC068491.3, AC005336.4, TMPRSS11F, ZDHHC20P4, RPS8P10, RPSAP52, MID1, ANKRD50, SOCS1,
OR51K1P, MMP13, SQSTM1, RPL21P133, HCG4B, BACH1, SNX19P2, KDSR, SLFNL1, ITPRIP, PABPC1P7, CD177P1, CTAG2, SPANXA1, SPANXA2, ANO3, NR1D2, SLC6A15, CYP4F11, TENT4A, TNFSF9, ANKRD30BP1, SOX5P1, UNC5D, PSG7,
FNIP1, SMCR8, DOK5, POU3F1, RP11-345K9.3, MYCT1, ULBP2, TMED7-TICAM2, VWC2L, GTF2IP3, MSANTD2P1, RP11-59E19.3, SYS1, OR2H2, NLRP3P1, OR4G4P, RRAGC, ALOXE3, RNF103-CHMP3, OR51B8P, MAGEB2, OR52D1, RP11-526D8.7, UBTD2, PRNP,
RP11-278I4.1, ADAM20P3, GPR150, CDH13, DUSP4, RP11-107K17.2, POU5F1P5, RPS20P15, PLEKHM1, AC005336.5, GJC1, RP11-290L1.4, CREBRF, RP11-252I13.1, SPATA31C2, PHF2P2, RP11-713C19.1, XAGE1B, BAIAP2, DEFB1, TSPYL6, MAT2A, HEXA, RP11-536L3.4, OR11H1,
VAC14, ATG12, RP11-820K3.4, RP11-397P13.6, XAGE1A, HBEGF, CSAG3, EIF3FP1, YOD1, FTH1P15, EPHB2, COX5BP2, IL11, PSG9, FOXD1, CBX4, ZKSCAN7P1, MAPK6, DUSP3, SPATA25, ZPR1P1, LA16C-60H5.7, RP11-983G14.3, VGLL3, RP11-191L9.5

Transcription factor: NR1D1 (nuclear receptor subfamily 1 group D member 1)
